Set: TG(20:1(11Z)/22:2(13Z,16Z)/20:5(5Z,8Z,11Z,14Z,17Z))
Species: Homo sapiens
Database: Harmonizome dataset HMDB Metabolites of Enzymes
Link: http://www.hmdb.ca/metabolites/HMDB50695
Set type: metabolite
Association: protein-metabolite associations by manual literature curation
Measurement: association by literature curation

Genes (34):
APOA1, APOA4, APOA5, APOB, APOC3, APOE, CD36, CEL, CES1, CETP, CPT1A, CPT1B, CPT2, DGAT1, DGAT2, LIPA, LIPC, LIPE, LIPF, LIPG, LPL, MGLL, MOGAT1, MOGAT2, MOGAT3,
MTTP, P4HB, PLB1, PNLIP, PNLIPRP1, PNLIPRP2, PNPLA3, PNPLA4, SLC27A1
